Organism: Homo sapiens
Source: KEA3, GTEx.coexp library
Content: genes co-expressed with the kinase across GTEx samples

Co-expressed genes (300):
CFAP90, DRC9, CFAP100, CFAP54, PDXK, LRRC73, FAM81B, STPG1, TSNAXIP1, LEKR1, MORN5, IFT22, C6orf118, STOML3, CFAP184, AK8, GNL1, DNAI1, NME5, TBC1D26, LRRC43, ANKRD42, VWA3A, CCNY, LRTOMT,
SRSF12, CCDC157, DNAI2, SPATA18, CCDC191, DAW1, RSPH10B, ODAD3, RIBC1, IFT38, STK33, TEKT1, ODAD2, C7orf57, COPRS, HDAC11, FAM181A, AMZ2, CFAP96, LRRC46, RABL2A, CCDC34, DNAAF6, WDR49, DRC10,
ZNF610, SDR42E2, DZANK1, CCDC60, FBXO36, CIMIP6, DLEC1, RABL2B, FBXO15, EFCAB10, GIT1, AHI1-DT, CIMAP3, TMEM231, PPIL6, CETN2, WDR48, MAPK15, SPA17, DCDC1, CFAP126, MIR4300HG, DNAH2, SPAG8, LINC01664,
CCDC88A, DNAAF3, FAM229B, MEIG1, IFT56, CCDC30, CFAP99, CFAP276, FAM184A, CFAP45, CLXN, LMNTD1, LRRC74B, RFX4, DRC11, TTLL9, C11orf97, CCDC170, CCDC24, MAP3K19, DDX25, PROSER2-AS1, ENKUR, CFAP221, CFAP52,
CFAP157, KIF17, ARHGAP35, ARMC2, IQCK, DNAH12, ARHGAP33, LRRC37A6P, SPAG6, MDH1B, BBS5, LIAT1, C1orf141, RND2, PRR29, RSPH1, ULK2, DNAL4, LRRIQ1, KIAA2012, DNAH3, TTC21A, DZIP3, IFT172, CCDC74B,
TTC34, CFAP46, DRC7, CFAP36, RNF157-AS1, CFAP300, SAXO4, SAMD15, DNAAF1, LRGUK, RIBC2, SPEF2, WDR38, LRRC34, PPP1R42, DRC1, CFAP251, MFF, DNAI4, SRPK2, IGSF11, RPGRIP1L, CAPSL, CCNA1, MORN2,
SPATA6, SPAG16, NEK4, DNAH10, MSI1, DNAH7, LRRC23, HYDIN, VWA3B, FRMPD2, CFAP43, FUZ, FHAD1, EFHB, TMEM232, ANKRD45, SPACA9, MOK, BBOF1, ZNF487, CFAP144, CFAP74, LRRC9, CCDC180, LRRC71,
TMEM67, CFAP141, TCFL5, DNALI1, CFAP73, CFAP107, TEX26, ARMC3, DRC3, FBF1, CIMIP2C, KLHDC9, ZNF571-AS1, CCDC148, DNAI3, CCDC33, SPATS1, CFAP263, CIMIP5, GUCA1A, CENPS, CFAP95, CFAP210, RSPH10B2, HOATZ,
AK7, CDKL2, DPCD, OSCP1, SPATA17, AZIN2, CASC2, NEK5, PIH1D2, CCDC181, TCTN1, DNAJC18, DNAH9, DRC5, C16orf46, EFCAB11, DNAL1, DYNC2LI1, SYT16, MNS1, CFAP299, CFAP65, DNAH6, LMLN, IQUB,
GLIPR1L2, CCDC13, CFAP53, CFAP77, FOXJ1, KATNAL2, EFCAB6, DZIP1, DYDC2, CFAP161, ANKRD30BL, IQCH, DRC2, TSGA10, CABCOCO1, AP2B1, TEKT4, SPATA33, CFAP57, AMZ2P1, TTC23L, LRRC56, DNAI7, DYNLT2B, PACRG,
AGBL2, TEKT2, ZMYND12, IFT88, IQCE, GAS2L1P2, CIBAR1, EIF4G3, AKAP14, ADGB, ZBBX, SPMIP6, LRRC27, DYNLRB2, DNAAF11, ODAD4, SLC9C2, CFAP206, C20orf96, IFT46, LZTFL1, NRAV, FANK1, ZFHX2, SPAG17,
BSN-DT, CCDC74A, DNAAF4, B9D1, KIF9, C22orf31, CYB5D2, PLCH1, CFAP70, WDR93, ZNF474, FAM227A, ODAD1, ERICH3, LRRC37A3, CCDC40, PIERCE1, CLBA1, GPR137, PACRGL, SPEF1, KIF6, VWA5B1, C1orf87, SPATA7

Kinase: NEK11 (NIMA related kinase 11)
